Organism: Canis lupus familiaris
Source: Gene Ontology annotations
Aspect: molecular function
Evidence codes: IBA biological aspect of ancestor; IEA electronic annotation

Genes annotated directly (6):
- FAS (Fas cell surface death receptor): enables, IEA
- TNFRSF18 (TNF receptor superfamily member 18): enables, IEA
- TNFRSF1A (TNF receptor superfamily member 1A): enables, IEA; IBA
- TNFRSF4 (TNF receptor superfamily member 4): enables, IEA; IBA
- TNFRSF11A (TNF receptor superfamily member 11a): enables, IBA; IEA
- TNFRSF1B (TNF receptor superfamily member 1B): enables, IEA; IBA

GO term: tumor necrosis factor receptor activity
Combining with tumor necrosis factor, a proinflammatory cytokine produced by monocytes and macrophages, to initiate a change in cell function.
Identifier: GO:0005031
Synonyms: TNF receptor activity; tumor necrosis factor-activated receptor activity
Parent terms: is a death receptor activity
